ADAM28 (Homo sapiens): relations recorded in MSigDB transcription factor motif sets

ADAM28 has its expression controlled by FOXO4; RUNX1.